Relations of Homo sapiens LENG9 in MSigDB transcription factor motif sets, through Pathway Commons

LENG9 has its expression controlled by ATF2; ATF6; E4F1; FOXA1; FOXJ1; FOXM1; GATA4; JUN; MEIS1; PAX2; REPIN1; RXRB; TEF; ZBTB18.